Subiculum, ventral part, molecular layer
Mus musculus (genes given as human orthologs), Harmonizome dataset Allen Brain Atlas Adult Mouse Brain Tissue Gene Expression Profiles

Set type: tissue
Association: gene-tissue associations by differential expression of gene across tissues
Measurement: gene expression by in situ hybridization

High expression (446):
ZFP90, DIO3, KIF23, STK38, PDE11A, GRP, TLE3, MDP1, SLC2A9, CHL1, EGLN3, GPN1, IP6K1, RPL19, DGKG, DBR1, BMAL2, RPL22, PCDH19, C1QL2, CHRD, DDX25, MDM4, CPE, MED24,
SMARCD3, SLC1A1, LRTM1, SORBS1, ATP5MK, GUK1, MMP16, HSBP1, GOSR1, LIPN, HTR3A, RPL14, HCN1, SLC26A4, GRIA1, C11orf97, SSBP2, LAG3, TUT7, DEPDC1B, JPH4, CPSF6, RAP2A, ASH1L, ELK1,
HNRNPC, HNRNPK, ERGIC1, DARS1, FLOT1, FBXO22, TNRC6C, GPR161, NRP1, L3MBTL3, GINS3, EIF3E, IRX6, FBF1, RPH3AL, PHF14, TCEAL5, IGSF8, PITX1, DDX24, C12orf57, WDR13, UQCRC2, DCN, GTF2F1,
NBEA, SLIT3, CPT1C, CLEC4F, AP3B2, ENTREP2, KHDRBS3, PARM1, SNX5, NXNL1, CIMAP2, PCSK5, XRCC6, TIFAB, P4HA2, IPO11, FANCD2, CUL1, TAOK1, CDH20, SAMD7, SERTM1, ZNF706, OR4D5, FLJ22184,
SIRAL2, ABCE1, SLC13A2, SSNA1, AFG3L2, PRKAG2, SKAP2, SLC8A1, MEAF6, KNSTRN, XPOT, ARL6IP5, COBLL1, TRPC4, KSR1, CPS1, PJA2, TEX10, ZXDC, LEP, UNC5A, EDAR, ABCA8, DNM1L, MATR3,
CTDSP2, RBM10, EIF3G, VIPAS39, FEM1A, RPS7, AMDHD1, MRPL55, TNPO3, AK4, SNRNP27, DPAGT1, NKAP, GCFC2, PDHA1, UPF1, IST1, PPFIA2, MZB1, LMO7, SLC43A3, RARG, DPM2, ARHGAP1, IFT38,
CENPF, FAM227B, SMG7, PPP4R3B, SLC9A2, NPR3, POU2AF3, IPMK, BBOF1, TIPE3, KCNC4, SIGLEC10, MAP2K4, PIP5K1B, RSPO2, F2RL1, ITGBL1, API5, POLA2, SMOC2, CD68, GPKOW, ANKZF1, SOCS2, ATP6V1F,
SNRNP40, TMOD2, LMO4, BACE2, ST3GAL1, TIA1, RITA1, CALN1, NOTUM, ZNF593, RPL7, UXS1, EHD3, SNCA, TNMD, ZC3H8, SETD5, FOXG1, CS, GAPDHS, AASDH, PPP1R17, FLAD1, UHRF2, MRPL40,
CDRT4, STOM, RAB8B, C9orf43, RAB26, CDC37, SHTN1, AMMECR1L, TRPV6, UIMC1, FBXL20, GPD1, MPST, CEP15, RFC2, MRPL11, PCGF6, TASOR, NAT14, TMA7, EFHD2, SLTM, GPR176, KPNA3, COL20A1,
PGBDF, LUC7L3, ROGDI, SLC2A10, A1CF, TSPAN33, PTPDC1, SPNS2, CD47, MYADM, PLXNA2, PPP1R9A, HEBP1, LARS1, RLF, FOSL2, CARS1, PCDH20, NMD3, B3GALT2, CASP7, NLRP6, POLI, GMPPB, OAF,
RCHY1, LPAR3, SYNJ1, INSIG2, FAM241B, OPN1SW, HSH2D, COPZ2, AMBRA1, SRSF7, PPIC, SIKE1, CLCN2, CPNE7, UBXN2B, MIOS, NFU1, FHIP1A, H2AC25, DIABLO, KCTD4, SUPT5H, SSTR1, ERO1A, BTF3L4,
CCDC63, PALMD, GLIS3, PXDN, DDX54, SLC27A1, C8orf34, ARHGEF28, COLGALT1, CHCHD6, PCGF1, CD8A, NIFK, CD200R1L, TRIM44, FBN2, GLRX2, GSTZ1, SLC35D3, MACC1, ADCY6, GALNT14, ADNP, ARHGEF26, FETUB,
EIF4E3, HOOK1, PGGT1B, NKAIN2, THPO, SLK, ZNF317, SNCB, NFYB, GRIA2, SSTR3, FAM13C, ORC2, POLR1F, ZNF580, LDHA, CCN3, AUP1, ALOX12B, ABHD17C, TSSC4, FIBCD1, RAPGEF5, CYB5R1, PTPRU,
ZNF316, SPATA2, GMPR2, FANCG, ALAS1, ANAPC16, SDHB, NUDT16L1, MBTD1, DOCK4, KCTD6, FYCO1, NCBP1, CCND1, PTPRG, TRAIP, SLC44A3, CRYM, LYSMD4, CNOT7, POLE4, NSMCE3, PRLHR, MEX3A, TMEM74,
RBM22, EIF2AK3, THBS3, RNF207, MFGE8, ARHGEF18, CA12, ESYT2, FOXO1, IDH3A, FKBP1A, SLC4A7, ABHD15, NDUFAF3, ACKR5, CHCHD5, DIMT1, SENP2, TXNDC15, PDCD4, OPN4, TENT4A, ARGLU1, TXNL4A, NSG2,
PFKFB2, CNEP1R1, GABRA2, FAT4, C2CD5, THAP11, ZNF710, GRIN2A, RTF2, GRHL1, CLIP1, SLC4A10, RBM26, PLPBP, XRN2, SPTBN1, NTNG2, SRA1, NXPH3, MSL2, SLC16A5, NSD1, ARPC5, DKC1, ARMH3,
ZNF277, FAM135B, NFIB, C8orf58, EIF4EBP2, CCPG1, WASF1, C1orf116, PRR29, ZP1, CGREF1, FBXL21P, NFKBIZ, THRA, FOXD1, NGF, JAZF1, FAM32A, WARS2, SLC44A5, DDAH2, TENM4, RPL31, SLC16A2, ZNF560,
APEX1, COQ8A, SSTR4, BRD7, NDST1, TSNAX, PABPN1L, WDSUB1, YKT6, MAS1, IPO7, LRRN2, GMIP, HOXB3, ZC3H14, NUDCD3, LYPD1, CHRNA5, ARTN, AP3D1, NCOR1

Low expression (477):
TTK, MMP27, LOC101929327, IMMP2L, MRGPRG, CTNNAL1, SLA2, FHOD3, ANGPT4, GIMAP1-GIMAP5, PRSS57, PLBD2, GEMIN6, CST8, OTOP3, FERMT3, ITGAV, TTC36, FREY1, IMPDH1, SHROOM4, SPATC1L, CD14, CHODL, ENDOG,
NT5E, SCN10A, ZP3, FXYD4, ITGAX, NINJ2, OR13A1, GRID2IP, MRGPRX2, PADI2, PPY, STK11, SREBF1, OR10A2, UBR4, MBIP, TJP3, GFER, NBEAL2, SLC23A2, PSTPIP1, ZIC5, MYO10, P2RY1, MCPH1,
SCRN1, TAS2R16, KYAT1, ANO10, SIT1, SLCO1B3, C1orf50, NODAL, METRN, ARHGEF15, GLRA1, PAQR6, LRRC10B, HHATL, PIP5KL1, TTF2, ANKFN1, ZSCAN29, OR4K5, BPNT2, UGT1A4, AGTRAP, GIPC2, DOCK11, PTPN14,
TANGO6, DNMBP, PPP2R1A, VCPKMT, NANOS3, ZBTB7B, RTL8B, SLC30A10, PLAAT1, HERPUD1, DHRS13, SACK1E, SLC25A25, EPB41L3, TPH1, VWA8, MESD, RRAD, OR10J5, NDUFAF8, ZDHHC22, ZAN, DCK, HGS, ARRDC5,
STAG2, HMGCLL1, RPS6KB2, WDFY4, ENPP2, CPSF2, MSL1, EDIL3, MYOM3, NOG, WDFY3, KLHDC8B, ZNF592, CCDC47, MRPS7, SLC8A3, CLEC10A, CLDN22, PBLD, MYH10, CFAP263, PLD5, PLCL1, GMNN, H1-6,
AIF1, NDUFA12, PPP1R3F, EGR4, CYTH4, PPM1N, STRA13, HCN3, PLEKHG1, ATP1B3, C16orf95, TMEM181, SFTPC, RELB, BPGM, DKK4, ATP6V0E2, H1-3, PRDX5, SLC35E2B, ATP2B3, ANXA5, KCNJ10, TRAPPC6A, PRND,
DNAI2, KLHL25, USP6NL, GLRA4, GLB1L, CLDN12, FGF23, CAMK2D, QNG1, HELQ, WDR25, PPP2R2C, HIP1R, ZSCAN10, MEFV, TMEM97, CEP164, KLK6, OXLD1, TASL, LRR1, DNAAF9, ZNF205, MARVELD3, CASQ2,
VARS1, PPP4R1, THNSL1, NLRP12, MSS51, JAK3, KCTD20, LRIG3, KRT40, SLC35E4, GIP, INPP5A, RALGDS, NIPAL4, STYXL2, GPX4, LIPF, SLC38A2, GPR141, ADPRH, LRRC8A, ABHD10, STXBP1, ITPKB, GTF2IRD1,
PDYN, ANXA1, GUCD1, BEAN1, CD3D, STEAP2, TMEM41B, FKBP11, BEST1, CDR2, EMC8, OR3A3, PLOD1, SCAMP1, MAPK12, SLC7A10, DOCK8, GPR183, CEBPG, PIM3, NFATC1, NDUFA6, RND1, WBP2NL, SPOCK1,
DAZAP2, MYO6, WDR72, DDRGK1, MEI4, FPR2, ZSWIM9, CLTA, PLB1, FANCC, SMAD7, LHFPL6, TMEM250, LIN28B, SULT4A1, LRP2BP, RIIAD1, C5orf46, MOK, DRC4, DIP2B, LIPT2, ANKRD34C, NFATC2, FBXO24,
PSMG2, SPATA9, AKNA, TRIM21, PSMD1, RTL8C, PLP2, PIP4P1, PLA2G3, LGI3, MTUS2, LY6G6D, SAT1, DDR1, CDH1, COL24A1, OGFOD3, RASAL3, MYO18A, IFNGR1, SETD7, VAMP5, PHACTR4, CD3G, PJVK,
ZNF839, CHRNA9, TICAM1, BCOR, SCRN2, SPOCK3, GTPBP10, PROS1, FGF18, DRAXIN, ANO6, CFAP161, GULP1, TMC7, LINGO4, DCST1, SCN4B, FZD10, PACSIN3, NOVA1, PENK, PHACTR3, CLDN4, CCDC81, CCDC185,
SOS2, PBK, AKR1B1, DIPK2A, SNORC, ENPP4, RPS27A, TAPBP, KIF17, TMX3, NLRP9, SLC20A2, SLC7A6, PDCD1, PI4K2A, KIAA2013, OR13G1, TESPA1, COL11A2, ARHGEF40, KLRG2, CTSV, LMOD2, OR1M1, SAMD4A,
ADAMTS3, STX8, VSIG10, RIN2, TAOK2, TRIM26, CDKN3, PACC1, COX6A1, TM7SF2, ENPEP, IL40, AKAP10, PDE12, VWA5B2, PCDHA6, ITFG2, ANTKMT, CCM2, SLC1A7, C16orf54, PTGDR2, GALNT12, OR10V1, RNF213,
DERL3, TSSK1B, AKAP12, CA14, SCNM1, KRT26, ERG, KLHL31, ADHFE1, SYDE1, C17orf67, FHDC1, DGAT1, RPS16, PAQR5, CYP27A1, ADAMTSL3, ACTR5, C20orf141, MKRN3, MBD4, SPATA20, TAF4B, C4orf36, TMOD1,
MYOM2, ITGAD, COL16A1, RNF152, CER1, PRKCH, HNRNPR, CHD6, PCDHB11, FAM163A, PIGB, SESN3, ARRB1, KIF13A, SEMA7A, ABCA4, VEGFB, PLCB4, PAPPA, NOS2, HOXC6, CCR2, FMO3, SHOC1, CDKN1A,
DCLRE1B, ZNF521, NANOS1, COA8, PGPEP1L, ZNF688, TBX2, TIRAP, NR1H2, NUDT18, SYT8, COX19, PRDX4, FYB1, OMG, UGT8, CGAS, PM20D2, FAM216B, ZC3H11D, TCHP, ZNF598, CTSB, EPPK1, ACSL6,
IRF7, TM9SF4, MCMDC2, MRPL19, SCG2, GRAMD2B, PHAX, NUP210L, ADAMTS10, PRPSAP2, GPR139, NTRK1, CYP2C9, GPR3, SNX14, HEMK1, EFHC2, FLYWCH2, DDT, CCL17, SERPIND1, NTAQ1, ATG5, CHGB, VAPA,
GPR75, ANAPC2, SMARCC2, ARHGAP35, ABCC2, FHIP2A, CCDC38, NAGS, ANXA2, CUEDC2, ZNF526, MKNK1, ATRX, FAM149A, PIDD1, NRG2, RRAGC, PSMB6, SLC26A3, ISYNA1, PLS1, OR2C1, TMEM11, FBXO3, EVA1A,
NHERF2, FAM78B
